Eomes (eomesodermin)
Mus musculus, DoRothEA

Confidence scale: A (highest, curated) to E (lowest, predicted from motifs or co-expression)

Confidence C, positive mode of regulation (21):
Nrxn3 Ppp2r2b Ksr1 Lrig1 Lingo2 Sorbs2 Exoc4 Galnt10 Thsd7a Fyn Dennd2b Csmd3 Dock10 Nlgn1 Tiam1 Astn2 Aff1 Dock2 Ank3 Gria1 Arhgap15
